Organism: Xenopus tropicalis
Source: Gene Ontology annotations
Aspect: cellular component
Evidence codes: IBA biological aspect of ancestor; IEA electronic annotation

Genes annotated directly (3):
- slc22a5 (solute carrier family 22 member 5): located in, IEA
- slc22a2 (solute carrier family 22 (organic cation transporter), member 2): located in, IEA
- abcc10 (ATP binding cassette subfamily C member 10): located in, IEA

Genes annotated directly: is active in, IBA (5):
erbb3, erbb2, egfr, erbb4, met

Further genes annotated to more specific terms (107):
- mttp.2 (microsomal triglyceride transfer protein, gene 2)
- slc4a11 (solute carrier family 4 member 11)
- nhsl1 (NHS like 1)
- XB5993457 (provisional ortholog of aquaporin 4)
- slc19a1 (solute carrier family 19 (folate transporter), member 1)
- scrib (scribbled planar cell polarity protein)
- cask (calcium/calmodulin-dependent serine protein kinase (MAGUK family))
- LOC116407811
- clcn2 (chloride voltage-gated channel 2)
- lin7a (lin-7 homolog A)
- vsig8 (V-set and immunoglobulin domain containing 8)
- slc46a1 (solute carrier family 46 (folate transporter), member 1)
- slco1a2 (solute carrier organic anion transporter family member 1A2)
- slc16a12 (solute carrier family 16 member 12)
- numb (numb homolog)
- slc31a1 (solute carrier family 31 (copper transporter), member 1)
- abcc6 (ATP binding cassette subfamily C member 6)
- slco4a1 (solute carrier organic anion transporter family member 4A1)
- ca11 (carbonic anhydrase XI)
- slc17a5 (solute carrier family 17 member 5)
- lin7b (lin-7 homolog B)
- aqp2 (aquaporin 2)
- aqp9 (aquaporin 9)
- kcnj16 (potassium inwardly rectifying channel subfamily J member 16)
- cd81 (CD81 protein)
- slc9b2 (solute carrier family 9 member B2)
- cftr (cystic fibrosis transmembrane conductance regulator)
- LOC100491288 (monocarboxylate transporter 2)
- slco1c1 (solute carrier organic anion transporter family member 1C1)
- slc4a2 (solute carrier family 4 (anion exchanger), member 2)
- tshr (thyroid stimulating hormone receptor)
- slc7a8 (solute carrier family 7 member 8)
- slc4a4 (solute carrier family 4 member 4)
- slc40a1 (solute carrier family 40 (iron-regulated transporter), member 1)
- abcc4 (ATP binding cassette subfamily C member 4)
- slc10a1 (solute carrier family 10 (sodium/bile acid cotransporter), member 1)
- pdzd11 (PDZ domain containing 11)
- vsig1 (V-set and immunoglobulin domain containing 1)
- slc4a1 (solute carrier family 4 member 1 (Diego blood group))
- slc29a2 (solute carrier family 29 (equilibrative nucleoside transporter), member 2)
- slc16a10 (solute carrier family 16 member 10)
- slc16a5 (solute carrier family 16 (monocarboxylate transporter), member 5)
- rhbg (Rh family B glycoprotein)
- dlg1 (discs, large homolog 1)
- atp2c2 (ATPase, Ca++ transporting, type 2C, member 2)
- LOC100492908 (potassium voltage-gated channel subfamily KQT member 1)
- palm (paralemmin)
- umod.3 (uromodulin (uromucoid, Tamm-Horsfall glycoprotein), gene 3)
- slco4c1 (solute carrier organic anion transporter family member 4C1)
- abcc5 (ATP binding cassette subfamily C member 5)
- pkd2 (polycystin 2, transient receptor potential cation channel)
- kcnq1 (potassium channel, voltage gated KQT-like subfamily Q, member 1)
- slc29a3 (solute carrier family 29 (equilibrative nucleoside transporter), member 3)
- c5ar1 (complement C5a receptor 1)
- slc16a2 (solute carrier family 16, member 2 (thyroid hormone transporter))
- mttp (microsomal triglyceride transfer protein, gene 1)
- slc4a5 (solute carrier family 4 member 5)
- slc4a10 (solute carrier family 4, sodium bicarbonate transporter, member 10)
- dlg2 (discs large homolog 2)
- aqp8 (aquaporin 8)
- slc4a8 (solute carrier family 4, sodium bicarbonate cotransporter, member 8)
- cstf2 (cleavage stimulation factor, 3' pre-RNA, subunit 2)
- slc2a1 (solute carrier family 2 (facilitated glucose transporter), member 1)
- LOC116407810 (uromodulin-like)
- abcc3 (ATP binding cassette subfamily C member 3)
- slco2a1 (solute carrier organic anion transporter family member 2A1)
- lin7c (lin-7 homolog C)
- slc16a3 (solute carrier family 16 member 3)
- adcy8 (adenylate cyclase 8 (brain))
- rhcg (Rh family C glycoprotein)
- cd44 (CD44 molecule (IN blood group))
- slc29a1 (solute carrier family 29 member 1 (Augustine blood group))
- slc43a2 (solute carrier family 43 (amino acid system L transporter), member 2)
- aqp10 (aquaporin 10)
- slc39a14 (solute carrier family 39 (zinc transporter), member 14)
- erbin (apurinic/apyrimidinic endodeoxyribonuclease 1)
- abcc12 (ATP binding cassette subfamily C member 12)
- cxadr (CXADR, Ig-like cell adhesion molecule)
- lrrc7 (leucine rich repeat containing 7)
- slco5a1 (solute carrier organic anion transporter family member 5A1)
- slco2b1 (solute carrier organic anion transporter family member 2B1)
- nlrc3 (NLR family, CARD domain containing 3)
- slco3a1 (solute carrier organic anion transporter family member 3A1)
- slc4a7 (solute carrier family 4, sodium bicarbonate cotransporter, member 7)
- slc16a1 (solute carrier family 16 member 1)
- LOC116407732 (uromodulin-like)
- dstyk (dual serine/threonine and tyrosine protein kinase)
- bsg (basigin (Ok blood group))
- aqp4 (aquaporin 4)
- LOC100489930 (aquaporin-3)
- slc9a1 (solute carrier family 9 member 1)
- slc4a9 (solute carrier family 4 member 9)
- ajap1 (adherens junctions associated protein 1)
- slc3a2 (solute carrier family 3 (amino acid transporter heavy chain), member 2)
- LOC100487834 (aquaporin-4)
- aqp3 (aquaporin 3 (Gill blood group))
- slc6a12 (solute carrier family 6 (neurotransmitter transporter), member 12)
- abcc1 (ATP binding cassette subfamily C member 1)
- slc16a7 (solute carrier family 16 member 7)
- lrrc1 (leucine rich repeat containing 1)
- plpp3 (phospholipid phosphatase 3)
- slc16a6 (solute carrier family 16 member 6)
- slco1b3 (solute carrier organic anion transporter family member 1B3)
- bsnd (barttin CLCNK-type chloride channel accessory beta subunit)
- anxa1 (annexin A1 gene 1)
- aqp7 (aquaporin 7)
- LOC100492409 (solute carrier family 40 member 1)

GO term: basal plasma membrane
The region of the plasma membrane located at the basal end of the cell. Often used in reference to animal polarized epithelial membranes, where the basal membrane is the part attached to the extracellular matrix, or in plant cells, where the basal membrane is defined with respect to the zygotic axis.
Identifier: GO:0009925
Parent terms: is a plasma membrane region; part of basal part of cell
Child terms with annotated genes: basolateral plasma membrane (109)
